Transcription factor: ZNF506 (zinc finger protein 506)
Species: Homo sapiens
Database: ChEA3 tissue library, cervix
Content: genes co-expressed with the factor in samples of this tissue

Co-expressed genes (300):
HNRNPA1P54 ZBTB8B DRAXIN ZNF268 ZNF70 BCDIN3D TRMT9B DACT3 SSTR2 SLC24A4 ZNF397 AP006285.1 AP006285.2 RAD51C DCUN1D3 CRX PGBD4 ZNF26 CCR4 GPALPP1 DRC8 RPLP0P2 PLXDC1 SEC14L6 KCNMB1
CD47 TNFRSF9 RSKR TIPE3 MTHFD2P1 DPPA4 NKAP PLCE1 MCF2L2 BTBD9 CCDC27 LRRC25 PARD6B TNFRSF13C KLLN TSLIG3C TMEM116 TNFSF15 MRPS17P1 SLC11A1 MMACHC FBXO48 PCDH9 SDC3 RP11-472F19.1
MYH7B GABBR2 AARD CALCOCO2 AL031601.4 GPR85 NT5DC3 ITIH5 TSLIG1 OR13C4 RPS20P22 PCDHB1 PGM5P2 AC079907.1 OR7E5P OR8X1P PPBPP1 RP1-276J11.3 RP11-453N3.7 RP11-757O6.7 RP11-962G15.2 RP11-98H4.1 RP4-562D20.2 SNX3P1Y YPEL5P3
ZNF114P1 MARVELD3 DISP2 RP11-490D19.11 RPL21P38 ZNF546 ZNF320 AC134915.1 INS GFOD2 RPS27P12 ALDH6A1 ZNF321P RP11-370P15.1 XGY1 RNF125 RP11-357J22.1 LGI1 SAG AC004062.2 AC005255.6 BMP15 KRTAP9-9 OR2AJ1 OR2M1P
OR4D10 OR52S1P OR52Z1 OR5AS1 OR6Y1 REG1CP RP11-1081L13.5 RP11-432M8.20 RP11-736K12.1 RP11-74D3.2 RPL7AP72 RP3-431P23.2 RP11-80F22.8 OR4A13P RP11-688D15.2 AC112220.2 AC135999.2 CRYGEP CTD-2020P22.1 CYP2C61P EEF1A1P37 FAM166AP5 FGFR3P1 FTH1P14 GPN3P1
HAUS1P3 HNRNPDLP1 IGLC4 KRTAP10-9 KRTAP27-1 LARP7P1 LCE3B LCE6A LRRC30 MAGEA13P MAGEB4 MED28P5 MTND6P13 NIP7P1 OR10G7 OR10J8P OR14A16 OR2AI1P OR4A15 OR4A43P OR4A9P OR4C2P OR4E2 OR51A3P OR51G1
OR56A3 OR5BN2P OR6C66P OR6K2 OR6K3 OR6K5P OR6R1P OR6U2P PRAMEF9 PRSS58 RAC1P8 RP1-52J10.9 RP11-102D18.1 RP11-1082I11.2 RP11-109E12.4 RP11-111A24.1 RP11-134C1.1 RP11-163O19.1 RP11-169E6.3 RP11-219H23.2 RP11-279O22.1 RP11-347H15.1 RP11-357E16.1 RP11-366M4.8 RP11-432M8.21
RP11-448N11.1 RP11-476I15.6 RP11-552J9.6 RP11-56P9.4 RP11-598D12.1 RP11-632K21.7 RP11-701P16.3 RP11-713P14.1 RP11-715G15.2 RP4-552O12.1 RP5-1136G13.1 SLC20A1P3 STARP1 TRIM60P16 USP17L12 USP17L19 WARS2P1 OR10G6 PTF1A MS4A2 RP11-719N22.1 RP11-813N20.2 IGLV10-67 KRTAP9-1 ABHD17AP9
AGGF1P4 AL050303.12 AP006288.1 BNIP3P6 CH17-184J24.5 CH17-60O17.4 EI24P1 ELL2P4 FAM218BP FTLP16 GSTA12P GZMOP HNRNPDP2 JCHAINP1 IGLVIV-53 IL25 KIR3DL1 KRTAP10-11 KRTAP8-1 MARK2P10 MRPL57P6 MS4A13 MTCO3P41 MTND4LP31 MTND4P18
NANOGP3 OR4A5 OR4A50P OR4C13 OR4K5 OR4R2P OR51N1P OR52E1 OR5AK3P OR5D17P OR5I1 OR5M13P OR9K2 RARRES2P3 RARRES2P7 RP1-21P18.1 RP1-57E3.1 RP11-104C4.2 RP11-167P23.2 RP11-179G8.1 RP11-192B18.1 RP11-21C4.5 RP11-272M24.2 RP11-313I2.6 RP11-321E2.11
RP11-323K10.1 RP11-368M16.8 RP11-390F10.3 RP11-408E1.1 RP11-40H19.1 RP11-497J7.1 RP11-541H12.1 RP11-560L11.1 RP11-569H17.1 RP11-56P9.6 RP11-56P9.8 RP11-707M1.9 RP11-93B21.1 RP11-97F8.1 RP13-147D17.1 RP3-437C15.2 RP4-801G22.2 RP5-926E3.1 RP6-60B16.1 RPEP5 RPS14P7 TRAV8-7 TRIM51CP UBA52P9 UBE2V1P11
VN1R33P VN1R68P RP11-696N14.3 AC137527.2 CTD-2526L21.3 CTD-3187F8.7 IGKV2D-10 MEMO1P5 RP11-15E1.4 RP11-174C7.1 RP11-235G24.2 RP11-812E19.10 RP11-812E19.12 TRAJ61 TRAV25 USP17L27 USP17L28 USP17L29 USP17L30 USP17L5 IGKV2OR2-1 RP11-503N18.5 CTD-2579N5.4 DEFB110 OR10R3P
